Organism: Homo sapiens
Source: LncTarD

Positively regulated targets (1):
- MALAT1 (metastasis associated lung adenocarcinoma transcript 1): Prostate cancer, cell proliferation(+);cell invasion(+); PMID 30591689

Regulator (lncRNA or gene): CXCL8 (C-X-C motif chemokine ligand 8)
